Organism: Homo sapiens
Source: Alliance of Genome Resources disease annotations
Evidence codes: IAGP association of genotype and phenotype; IEA electronic annotation

Associated genes (1):
- SOST (sclerostin): implicated, IAGP | implicated via orthology, IEA based on Sost (Mmu)

Disease: sclerosteosis 1
A sclerosteosis that has material basis in homozygous mutation in the SOST gene on chromosome 17q21.
Identifier: DOID:0060756
Synonyms: SOST1
Parent terms: is a sclerosteosis; is a SOST-related sclerosing bone dysplasia
